Organism: Homo sapiens
Source: miEAA, miRTarBase mature

microRNAs (30):
- hsa-miR-425-5p
- hsa-miR-495-3p
- hsa-miR-493-3p
- hsa-miR-7-2-3p
- hsa-miR-3117-5p
- hsa-miR-487b-5p
- hsa-miR-124-3p
- hsa-miR-140-3p
- hsa-miR-6511b-3p
- hsa-miR-548an
- hsa-miR-1255b-2-3p
- hsa-miR-6509-5p
- hsa-miR-6511a-3p
- hsa-miR-4276
- hsa-miR-6862-3p
- hsa-miR-331-5p
- hsa-miR-5190
- hsa-miR-297
- hsa-miR-30e-3p
- hsa-miR-7-1-3p
- hsa-miR-5688
- hsa-miR-30a-3p
- hsa-miR-487a-5p
- hsa-miR-197-3p
- hsa-miR-1229-3p
- hsa-miR-567
- hsa-miR-6784-3p
- hsa-miR-6834-3p
- hsa-miR-196a-5p
- hsa-miR-30d-3p

microRNA set: RAB31
